N-acetylglucosamine-6-sulfatase activity
Mus musculus, Gene Ontology annotations

Catalysis of the hydrolysis of the 6-sulfate group of the N-acetyl-D-glucosamine 6-sulfate units of heparan sulfate and keratan sulfate.

Identifier: GO:0008449
Synonyms: N-acetylglucosamine-6-sulphatase activity
Parent terms: is a sulfuric ester hydrolase activity
Aspect: molecular function
Evidence codes: IBA biological aspect of ancestor; IEA electronic annotation; IMP mutant phenotype; ISO sequence orthology; ISS sequence or structural similarity

Genes annotated directly (3):
- Gns (glucosamine (N-acetyl)-6-sulfatase): enables, IMP PMID:33320673; IEA; ISS; IBA; 1 more
- Sulf1 (sulfatase 1): enables, IMP PMID:18687675; IEA; ISS; IBA; 2 more
- Sulf2 (sulfatase 2): enables, IMP PMID:18687675; IEA; ISS; IBA; 2 more
